Organism: Homo sapiens
Source: GenCC gene-disease validity submissions

Genes (1):
- ATP6V0A1 (ATPase H+ transporting V0 subunit a1): moderate (autosomal recessive, Ambry Genetics); strong (autosomal recessive, Labcorp Genetics (formerly Invitae)) PMID:33833240 PMID:34909687

Disease: neurodevelopmental disorder with epilepsy and brain atrophy
Identifier: MONDO:0859265
